# GOBP_DNA_REPLICATION_CHECKPOINT_SIGNALING

Organism: Mus musculus
Source: MSigDB 2026.2.Mm, GO biological process

DNA replication checkpoint signaling

Members (16):
Cdt1, Clspn, Dna2, Donson, Hus1, Hus1b, Mdc1, Nae1, Rad17, Rad9a, Rad9b, Ticrr, Timeless, Tipin, Topbp1, Zfp830

Exact source: GO:0000076
